Organism: Homo sapiens
Source: Harmonizome dataset DepMap CRISPR Gene Dependency
Set type: cell line
Association: gene-cell line associations by sensitivity of cell line to gene knockdown
Measurement: relative cell proliferation

Genes (1258):
PDP1, SCLT1, B3GALT4, IL5RA, SAMD3, FGF13, ABI2, TWSG1, TMPRSS6, CAPN13, SH3RF1, PDE6H, ZDHHC21, OXR1, SLC22A14, CD209, ARHGAP10, FKBP15, MRTFB, ACSBG1, KLHL36, PIAS2, SIRAL1, LAMA2, SLC35A4,
MICU2, PAH, MEI1, XKR9, LZTS3, KCNB1, CDK16, IFNA16, DIP2C, FAS, KCNMB3, NLGN4X, KLK7, UTS2R, LYST, HACD1, MINDY3, LHFPL4, CDKN2D, RANBP6, TTC29, ADCY1, INSYN2B, APOBEC3H, C22orf42,
TMEM176B, GNGT1, MAPK11, PHYHD1, FDXACB1, AIFM2, MED12L, BBS12, MID1, TSEN15, AVPR2, NDNF, UTS2, GORAB, SHH, CACNG5, CYP17A1, HLA-DMB, RASL10B, KRTAP6-1, SBSPON, TMEM72, TFCP2, NCAN, BZW2,
METTL27, UBL4A, FBXL22, CAVIN1, TTLL10, ZBTB5, KRTAP27-1, RASSF2, DNMT3L, RAB41, CD36, TBC1D12, OAZ3, GSTA5, TERT, AP1AR, CPED1, APBB1IP, CHIC2, SCGN, FEZ1, DRAXIN, CXCL6, RAP1A, CX3CL1,
CD300LG, C19orf73, TXNDC16, CAMKV, RET, PDGFD, BOD1L2, UNC13D, SDR42E1, RIPOR1, SPHK2, NEUROG2, KRABD2, BEX4, RUNDC3A, RBP5, DRAM1, C1QA, DDX60L, PPM1M, ZNF766, FBXL15, MEX3D, HSPA12B, C22orf31,
CD37, WNT11, CD163L1, BKGD, INSIG1, FOXI2, P2RY11, KCNMB4, FLG, ACRV1, RPS6KL1, IQCF2, SCRN3, STC1, MAGEF1, COL24A1, AKAP14, ACER1, CDH4, STAT6, TLR7, SLC18B1, PRMT9, CABP1, WNT4,
NEUROG1, CEP57L1, CLCA4, TIMD4, AZI2, NUDT14, NR5A1, DES, M6PR, ZBTB9, CAMK2A, NDRG3, TNFSF4, GALNT18, KPTN, C3orf18, PRRT3, LRIG3, HGF, HHIP, STOX1, PAX5, TATDN2, C1orf50, DLL4,
PRR19, ANGEL2, ST3GAL2, KBTBD6, XYLB, JAM2, VILL, ANKRD42, MS4A6E, CSMD3, ZBED6, NFX1, NR4A3, CRIP3, ARAP1, ERBB4, GPNMB, CAPN2, ATP6V1G3, ZNF496, TMC2, ADAM23, NUP210, ST8SIA4, ARHGAP32,
BLOC1S3, CAMK1, NADK, MAPK10, GNAT1, PLEKHA4, SLITRK1, RAD51AP1, ANKRD46, CTH, ZNF594, PPIC, BCL2A1, SLC15A1, DIPK1B, TIFAB, ACBD3, TAAR1, DGAT2, COL1A2, DGLUCY, ZNF25, ELMO1, BPIFB1, LIPH,
NDFIP1, ZNF860, ADHFE1, ZNF616, LGR6, CACNA2D2, ONECUT3, HUS1B, ARHGEF38, GPRC5C, NREP, FGF7, RSBN1, GMPR2, CPNE1, PPP2CB, DPEP1, ZBTB41, HLA-DMA, C3, HINT2, ZBTB26, C18orf32, FAP, MEP1B,
TIPE3, TOR3A, CBX5, KLHDC4, RBL1, HGFAC, PADI3, PCK1, B3GAT2, CASTOR1, CKB, APOBEC3D, CHST11, OIT3, SLC10A5, CST4, GHITM, SPATS2, H2BW2, RFLNA, LCORL, PRICKLE3, TLN2, ELOVL6, PIKFYVE,
SCLY, AP3M2, KATNIP, DOK7, MEF2A, LRMDA, GPRASP1, MADD, ZNF837, VPS9D1, ODF4, RAB29, CAMKMT, MKS1, MAGEC3, CNPY4, CEP76, NPBWR2, MYH8, PRELID3A, PRTN3, MAT2B, ZNF609, ZG16B, GRM2,
TTC22, INSIG2, EPHA8, SCML1, PLEKHG1, G6PC3, HSPB2, PROC, SLC30A7, FAM76A, GRID2, ZNF584, BEST4, SH3GL1, TOMM40L, ZNF865, MIA, KRTAP10-10, MCF2L, VSIG10L, TECTA, RNF185, DOCK2, MTFP1, HYAL3,
FAM219B, EFHD2, SDCBP2, ANXA9, NUDT2, ABLIM3, THOP1, WFDC1, F13B, CFAP43, HRCT1, LDLRAP1, PCDH20, ESYT2, IL36B, CRTAM, SLC2A10, C12orf57, PLEKHG3, BPGM, MATCAP1, DNAJB4, EVI2B, SOX30, FARP1,
KRT74, BBOX1, REL, KIF5A, SYNGAP1, NGFR, UNC13B, PPIF, CARD14, VIP, ZBTB22, ZNF804B, TDRD7, STYK1, TLE4, KRT82, PRKCH, ALX4, C2orf15, RFXANK, ZNF839, RBPJ, RNF213, LRP8, METRN,
LYPLA1, MYPN, RGS20, NT5E, CSDC2, IER2, ROBO4, IL17A, GJA9, TRAPPC6A, STK16, ZNF563, CYTH1, SNN, DUSP9, TXNDC5, NRAS, ABHD12, POFUT3, VENTX, SH3BGRL, SPINK13, PSMB8, IL9R, OGN,
NUP210L, CFB, APOL1, HLA-DOB, ANGPTL8, FOXJ1, ZCCHC10, TCHHL1, PEDS1, F2RL3, PCDHGA9, HSPA2, NRM, PRKAB1, CDC42EP5, AKAP3, LCOR, ERCC1, REXO4, ENPP1, TAFA5, CHIT1, DMWD, SPACA4, SLC45A1,
BRICD5, DGKB, GPR174, CYP3A4, S100A14, APOL6, VEGFB, SULF1, KCNE5, ATP11A, SNX8, XKR6, PAPOLG, CIDEC, SLC35H1, SDR39U1, PRMT7, DNAJB2, ATG2B, MBLAC1, NMI, UVRAG, ZBTB45, C6orf89, CHRDL2,
ABHD16B, PHLDB2, MAPK6, OTOP2, RASSF9, RER1, CCDC178, ACAP1, AGBL2, MRFAP1, MMP2, VCAN, WDR27, S100Z, POR, ST7L, KLHL10, AMIGO1, SIGMAR1, ZNF17, BEND4, KCNJ1, COL21A1, LGMN, FKBPL,
GSTM2, ITPRIP, SH3BP1, SANBR, TAS2R3, OTUD6A, RAB3D, CYP51A1, GNPTAB, GAREM1, TAC3, HIPK1, PIK3R5, LYSMD1, TRIM3, IGLL1, CARD8, TAP2, EMX1, ATP5IF1, FOXP2, TMED5, LGALS1, GSTP1, FAM167B,
LIX1L, MORC4, HEATR5B, ADRB2, LCA5L, FOXJ2, APEH, UTRN, TTPAL, MICU1, ZNF665, HMOX1, IQCK, JMJD1C, DEFB118, EXO1, DHRS3, IKBKG, KIAA0753, RNF44, IKBKB, LHFPL7, ATXN7L3B, FBXO6, FNDC8,
HOPX, PNLIP, SLC6A6, SOFU1, NAGLU, EDRF1, ZNF653, SLC30A6, CBX8, BATF, ITK, OCIAD2, CCNB2, ZNF486, EEF1AKMT4, RASAL1, MESP2, PUS7, C9orf152, FNDC7, SFXN2, FBLN5, KCNJ16, SACK1E, ZNF596,
TCEAL3, ZFYVE19, SLC38A1, RGL1, CDK5R2, STK24, CTNNA3, CDCP1, ITGB1BP1, CYP4B1, CHPF, KRT13, KLK3, CD5L, TSR3, NOXRED1, SLC22A4, NSUN5, C1QTNF12, MAP2K1, EFNA2, TNFRSF19, PARD6A, SLC25A14, PHF8,
MCPH1, SLC31A2, HLA-B, PNRC2, AMPD3, TRMT1, NEU3, NBR1, IL1R2, CCL22, RDX, HAS3, TARS3, CBLL2, GNA14, MFRP, CSN1S1, ZNF587B, RAP1GDS1, ARSG, SLFN12, ASCL2, GAS2L2, LGALSL, SULF2,
GPR84, CCNT1, ARPC1B, SPP2, ABAT, NRIP3, FGF2, GXYLT1, THBS4, GPR37, ETV7, ZNF219, EPSTI1, SLC5A9, RNASE7, PLEKHG2, AGGF1, TMEM101, TEPSIN, CLSTN1, CNGA3, ANKRD18A, VGF, CCDC175, SLC24A4,
FBXO2, COL4A3, WASHC4, RUNX3, CHST14, CCN6, SULT2B1, NOTCH4, SNRK, CYP11A1, CBR4, LRRIQ1, PRKCQ, SELENOI, EBPL, EPX, ENO2, BST2, GPR32, SCRN1, LHFPL5, SLC52A2, FCN1, RSAD2, SPNS2,
SMIM1, FAR1, DPY19L3, CAMK1D, GAS2L1, ARMC6, NQO1, NOX1, GP9, H2AZ2, EPDR1, KLHL41, GJA5, POU2AF3, PPP1R1C, PRR23A, CHAC2, PANK3, C5AR2, RHEBL1, MYADML2, NEK11, DRD4, TPGS2, MFSD1,
OAZ2, CXorf65, C2CD4D, SPAG16, IFNE, CBR1, SH3GL2, CTSL, TMEM119, ENAH, STRIP2, CYP3A7, WNK4, COL6A3, ZAR1L, PCDH10, DDAH2, SYTL2, BRDT, PSG4, MAPKBP1, TNFRSF9, DTWD1, GGCX, AMBP,
IL1RAPL1, DTNA, MUCL1, MDH1B, TCAF1, ICA1, EXOC6, TEX2, NEU2, PI4K2B, SLC67A1, RAB3A, SYT1, TNFAIP6, CD244, LAMA4, FAM3D, PABPC4, RFX5, PIP4K2B, AHSP, HSD17B14, ID3, EXOG, PARPBP,
SIRT7, ILRUN, PALM, NT5DC3, TIGD2, TMEM129, ZMYND10, SIRT4, HDAC10, GPBP1, HMX3, ZNF730, KCTD18, GOLGA7B, WHRN, GOLGA1, TRIM42, PCYT2, RIMS1, LRRK2, NDUFA7, RAX2, CPEB3, CDKL3, HHEX,
DEFB125, DNASE1L3, DOP1A, RAC2, LRAT, CCDC54, TNNT3, PREPL, PLK3, KLKB1, CPN1, CCDC66, MYLK, HOXC13, IGSF9B, KPNA7, GTSF1, SULT2A1, EBF1, GPR155, PCDHGB7, ABCD2, PDE6D, FAM89A, DCLK3,
EMC8, CAMK2D, ASB13, ANTXR2, CALCOCO1, USH1G, ABHD14B, PER1, KCTD21, DLG1, CCDC88A, CNTLN, LRWD1, PCYOX1L, SECISBP2, HSPB8, MBIP, ZNF81, TMEM44, PTGFRN, SHC4, BAG3, ANXA5, SCGB3A1, ITPR2,
MYG1, ENKUR, CSPP1, SRL, LYN, ZNF726, CCDC148, GKN2, ENTREP1, REEP1, ADAM12, CBX6, OAF, LIPT2, SMYD3, ANO3, MOB2, CXXC5, ITPK1, HNRNPA0, CD2AP, TM4SF1, YWHAB, TESPA1, MAPK3,
USF1, SHE, CAPN7, ANG, CX3CR1, ZNF230, ANKLE1, KLK1, SACK1B, BMP6, ZNF680, LRRC38, VPS50, ZYG11A, ARHGEF11, KLF1, DAXX, CES5A, RASSF8, KISS1, SLIT1, FAIM, RNPEP, STK38, GPA33,
SLC6A18, SLC25A19, FREM2, ATP6V0A1, WASHC5, ADAM10, SLC19A2, SNX18, DIP2B, RGS22, GALM, CRB1, FAM168B, ACSL1, KRTAP12-4, G6PC1, GBA1, VTI1A, SLC25A34, ATP6V1G2, NACC1, GOLT1B, ATP13A1, RAD51B, RNF224,
BDH1, FUT8, TMEM234, PRR15L, DENND10, ZSCAN23, RAPGEF4, FAM107A, SLC9D1, IRX4, HS3ST3A1, HMGN4, FAM3C, EDAR, DESI1, THPO, RAP2A, H4C4, EPHX1, THYN1, RTL9, JMY, GATAD1, TMEM147, RAB6B,
RHOH, LILRA5, ECI1, CA10, MCRIP2, ATG5, ZNF75D, RALGAPA2, GATD1, PCDHB3, ASB15, AVL9, OXNAD1, MPP2, EGFL7, HP1BP3, SALL4, PCDHGC3, ATG3, ZNF281, OOEP, PBK, LIG1, IFIH1, RNF114,
CDH13, SLC22A23, ZNF292, DOK1, ELOVL2, PTPN7, BCL6B, SLC2A2, UBA7, FAM124B, PRR23C, GSS, TOMM20L, TKFC, OCM2, IRF4, FMOD, ALOX12B, ABCG1, PKLR, MEOX1, E2F5, EZH1, ZCCHC14, RWDD1,
NPFF, TNKS2, CYP4F12, FUOM, MGARP, TSPAN11, ADRB1, AP2A1, CEP63, AP3D1, UBQLNL, ALDH4A1, GALE, HBE1, GLP2R, DZIP1L, HSF4, ZNF468, CCND2, NCKAP5L, ZNF704, HEXIM2, GNPAT, ADM5, TFAP2B,
OXCT1, JADE1, EMX2, ZFP41, KRT36, LRRC39, MUTYH, C4orf51, SLC33A2, RETNLB, PPP2R2A, HADHA, GPHA2, XIRP1, ZNF585B, FMR1, PPM1D, KAT2B, NCF2, TMEM151B, KRTAP10-8, PCSK1N, MCM9, KIAA0513, ARHGDIB,
H4C6, MLC1, FLG2, MAZ, ERP29, HAPLN3, BRD1, XXYLT1, TMEM11, ARSF, CLEC4G, RHOT1, TPRN, BACE1, CSPG4, PPM1G, RFESD, MYOZ1, BNIP5, VSTM5, C16orf86, GNAI1, SFXN5, WDR11, PI16,
SPINK4, SPATA20, ARL13B, LANCL3, TTLL6, ANKRD27, ZNF134, ST14, ERICH6, C1S, S100G, HAGHL, ATP2C2, GCK, HEBP1, AKNA, BDKRB2, TMEM178B, NUDCD2, CCDC63, RFWD3, KRT32, ARID5B, TEX44, EIPR1,
ACVR2A, MICALL1, PHTF1, NFKBID, PDXP, CEACAM5, FGL1, HES6, REG1B, EOMES, ZSWIM7, KCNK15, UBE2T, DUOX2, ALMS1, PITX3, LPGAT1, LMTK1, AMOT, SP100, SNX3, PTGIS, APOOL, EMILIN1, PTPRJ,
RECK, SYCP1, CBX1, TIGD5, MAP6D1, SLC35F6, DUS1L, IDE, TAF13, RNF149, ZNF529, CCDC47, MT1F, ATP13A3, LAPTM5, KRT26, UNC5A, ACD, MSN, SLC25A22, PTCRA, H2BC17, KCNC4, STAT5A, SLC29A1,
AADACL4, GPR26, ZC3H6, FJX1, PUM3, GCLC, COL5A2, SPMIP8, ACSL4, PKD2L1, CD40, RHPN1, ZNF575, ECEL1, TMEM208, ENOX1, GPATCH3, C1orf159, CDRT15, SETMAR, IL36RN, MOB1B, CCDC183, HSP90AA1, MAPK1,
MGLL, MYOZ2, GPR158, FMO5, TECR, KCNU1, TBKBP1, CEMP1, NAA11, SOX1, AOC2, EFCAB3, CAPN3, TAF9, H3C7, USB1, EPHB3, SLC27A1, ATF6, USP18, ZNF414, UNC5B, DYSF, SRPK3, NECTIN4,
ERICH5, ARHGAP12, CST8, STOM, ANP32E, PFN2, MAFG, ACADSB, IL17RE, ATRN, GYS1, B3GNT7, DTNB, STX1A, KIF15, CTNND2, SOCS5, MPO, NMNAT1, PPIP5K1, SCARF1, CNDP2, DCAF8L1, OSBPL2, HSF2,
CTNNBIP1, ARHGEF28, VSIR, PRKAG1, MPZL3, MKRN1, PANX1, MCTP1, ADSS1, KRT34, MDM4, CLDND2, TAS2R1, H2AC25, NOL3, SYT11, SCN4A, NMRK1, PGRMC2, PDE6B, FRS3, ZNF691, STUB1, MROH6, GRM1,
PPP2R5E, HYI, GNA11, ITGA6, SRM, SPMAP2, PILRA, SCCPDH, PEX16, UBL3, TRPA1, ARL5B, XAF1, IGHMBP2, CADM1, PROSER2, SLC13A5, HTR1A, ZFYVE28, H2BW1, UBE2J2, GCA, IL16, TCTN3, DLX2,
CD160, CELA2B, ABHD17B, METTL25B, OSCAR, LCN12, CCND3, CRY1, STT3B, GNLY, SNTG2, BTRC, RRH, RGS10, CDHR3, DIS3L, C8G, LAGE3, LECT2, TTC19, TNFSF12, RAB3GAP1, DLEU7, GP1BB, SVBP,
CABP5, ATXN2, LKAAEAR1, SHPRH, GSTO2, ZFPM1, FFAR4, PRKX

Set: IM9
Link: https://depmap.org/portal/cell_line/ACH-002247
